Organism: Homo sapiens
Source: Gene Ontology annotations
Aspect: biological process
Evidence codes: IEA electronic annotation

Genes annotated directly (1):
- SLC26A7 (solute carrier family 26 member 7): involved in, IEA

GO term: gluconate transmembrane transport
The process in which gluconate is transported across a membrane. Gluconate is the aldonic acid derived from glucose.
Identifier: GO:0035429
Synonyms: gluconate membrane transport
Parent terms: is a carbohydrate transmembrane transport; is a aldonate transmembrane transport
